Set: negative regulation of jak-stat cascade
Species: Homo sapiens
Database: Harmonizome dataset GO Biological Process Annotations 2015
Description: Any process that stops, prevents, or reduces the frequency, rate or extent of the JAK-STAT signaling pathway activity. (Gene Ontology, GO_0046426)
Link: http://amigo.geneontology.org/amigo/term/GO:0046426
Set type: biological process

Genes (17):
CAV1 CISH DAB1 HGS LEPROT NEUROD1 NF2 PPP2CA PPP2R1A PTPN2 SOCS1 SOCS2 SOCS3 SOCS4 SOCS5 SOCS6 SOCS7
